Organism: Homo sapiens
Source: HGNC gene groups

Members (5):
ZNF474, ZC2HC1A, ZC2HC1B, ZC2HC1C, ZNF475

Gene group: Zinc fingers ZC2HC1-type
This zinc finger domain [is] found in a group of proteins mainly from animals, including members of the ZC2HC1 family and bryophyte SOSEKI proteins that locally interpret global polarity cues and can influence cell division orientation to coordinate cell polarisation relative to body axes. References: PMID:15759862.
Identifier: HGNC group 3403
Parent terms: subgroup of Zinc fingers C2HC-type
